Organism: Homo sapiens
Source: ChEA3, literature ChIP-seq library
Content: genes bound by the factor in one published ChIP-seq study

Putative targets (178):
ACTL6A, AFF3, ALX4, ASCC3, BAZ1A, BCL11A, BMAL2, CAMTA1, CBY1, CCNT1, CDC73, CEBPB, CHAF1A, CHD4, CHD9, CHRAC1, CITED2, CLOCK, CREB3L3, CTNND2, DLX1, DNM2, E2F5, ELOF1, ENO1,
EOMES, ERC1, ERCC8, FOXA1, FOXD2, FOXF2, FOXM1, GRIP1, GSC, GTF2A1, GTF2H3, GTF2H4, GTF3C4, HAND1, HDAC6, HEXIM1, HHEX, HNF4G, HNRNPUL1, HOXA5, HOXC4, HOXD13, ID2, ILF2, ING4,
INSM1, IRF1, IRF3, IRX6, JARID2, KAT2B, KDM3A, KDM4A, KDM4D, KMT2E, LEF1, LMX1A, LMX1B, MAP3K13, MEIS1, MEIS2, MLLT6, MSX2, MTA2, MYOCD, NCOA7, NDUFA13, NFATC4, NFIB, NFIL3,
NFYC, NKX2-8, NKX6-1, NOCT, NOTCH1, NPAS1, NR1H3, NR4A2, NR6A1, NSD2, OTX1, OTX2, PEG3, PHF6, PHF7, PKNOX2, PLAGL1, PML, PMS2P3, PNN, POLR2F, POLR3G, POU1F1, PPARD, PRDM2,
PRDM4, PWP1, RAB13, RAB1A, RARB, RB1, RERE, REXO4, RNPS1, RORA, RPL6, RREB1, RUNX1, SALL4, SATB2, SERTAD2, SHOX2, SIX2, SMAD7, SMAD9, SMARCA4, SMARCD2, SNAPC2, SNF8, SP1,
SP110, SSB, SUPT3H, SUZ12, TAF11, TAF5L, TAL2, TBX15, TBX2, TBX5, TCEA1, TFAP2A, TGFB1I1, TIGD5, TLE6, TP53, TRPS1, TWIST1, VGLL3, ZBTB5, ZBTB6, ZEB1, ZFP37, ZFP62, ZIC3,
ZIM2, ZNF135, ZNF160, ZNF165, ZNF189, ZNF205, ZNF256, ZNF277, ZNF292, ZNF397, ZNF426, ZNF438, ZNF44, ZNF480, ZNF510, ZNF514, ZNF516, ZNF548, ZNF559, ZNF560, ZNF562, ZNF575, ZNF586, ZNF627, ZNF669,
ZNF682, ZNF702P, ZNF85

Experiment (factor, PMID, method, cell type, species): TP63 19390658 CHIPCHIP HACAT HUMAN
